Organism: Rattus norvegicus
Source: miEAA, GO Annotations indirect mature

microRNAs (1):
- rno-miR-19b-3p

microRNA set: neurotrophin TRKA receptor binding (GO:0005168)
